# Tfap2a (transcription factor AP-2, alpha) (part 2 of 5)

Organism: Mus musculus
Source: UniBind robust binding sites
Method: ChIP-seq peaks with a well-placed motif match, within 1000 bases of a transcription start site; from most of the collection's experiments

Genes with a site, most supported first, continued:
Ptprb, Cnot2, Gm31593, Rab3ip, ENSMUSG00000112627, Frs2, ENSMUSG00000096357, Mdm2, Rap1b, Cand1, Grip1, Lemd3, Gns, Xpot, Kics2, Rxylt1, Mirlet7i, ENSMUSG00000112237, Mon2, Usp15, ENSMUSG00000099088, Gm4129, Lrig3, Atp23, Ctdsp2,
Mir546, Tsfm, Cdk4, Lrp1, Naca, Ptges3, Baz2a, Cs, ENSMUSG00000088393, Nabp2, Myl6b, Esyt1, Gm29585, Pa2g4, Erbb3, Rab5b, Cdk2, Pym1, Tmem198b, Drg1, Limk2, Rnf185, 8430429K09Rik, Morc2a, Tug1,
Pes1, Mtfp1, Sec14l2, Gas2l1, Xbp1, Ube2d-ps, Dbnl, Polm, Aebp1, Nudcd3, A730071L15Rik, Tmed4, Snora9, Snhg15, Gm24000, Tns3, Fignl1, Spred2, Actr2, Rab1a, Cep68, Aftph, Lgalsl, Gm12037, Usp34,
Ahsa2, 1700030C12Rik, Gm47279, Vrk2, ENSMUSG00000068314, Ccdc88a, Rps27a, Clhc1, Sptbn1, Acyp2, Psme4, Rhbdf1, Stk10, Ranbp17, Foxi1, Spdl1, ENSMUSG00000081571, Nudcd2, Hmmr, Rnf145, Med7, Zfp62, Or2y11, Mapk9, Sqstm1,
Gm26542, Hnrnph1, Grm6, Col23a1, Rmnd5b, Cdkl3, Ppp2ca, ENSMUSG00000093006, Aff4, Sowaha, ENSMUSG00000054450, Irf1, Carinh, Slc22a5, Slc22a21, Fnip1, Anxa6, Gm2a, G3bp1, Glra1, Mfap3, Fam114a2, Galnt10, Sap30l, 2010001A14Rik,
Gm12249, Larp1, Zfp39, ENSMUSG00000086063, Guk1, Arf1, Snap47, Jmjd4, Zkscan17, 4933439C10Rik, Mprip, Med9, Med9os, Rai1, 4930412M03Rik, Alkbh5, Llgl1, Flii, Mief2, Mir5100, Usp22, Pigl, Cenpv, Snord49b, Snord49a,
2410006H16Rik, Mfsd6l, Myh10, Slc25a35, Borcs6, ENSMUSG00000072809, Kdm6b, Wrap53, Sat2, Fxr2, Mpdu1, Mir1934, Eif4a1, Senp3, Tnfsf13os, Fgf11, Nlgn2, Tnk1, Gm57849, Txndc17, 4933427D14Rik, Smtnl2, Mnt, Rtn4rl1, Tlcd2,
Slc43a2, Crk, Ywhae, Tlcd3a, Ssh2, Coro6, Taok1, Phf12, Dhrs13, Dhrs13os, Tlcd1, Rab34, Supt6, Sdf2, Bltp2, Unc119, Ift20, Tnfaip1, Tmem97, Wsb1, ENSMUSG00000084969, Mir193a, Cct6b, Zfp830, Rffl,
Rad51d, Heatr6, Hnf1b, Aatf, Mrm1, Dhrs11, 4930502E09Rik, Usp32, Bcas3, Med13, Rnft1, Dhx40, Mmd, Cox11, Stxbp4, Tom1l1, Utp18, Mbtd1, Luc7l3, Ankrd40, Abcc3, Epn3, Xylt2, Gm11542, Gm11513,
Kat7, Gm11520, Phospho1, Snf8, Atp5mc1, ENSMUSG00000075589, Hoxb3os, Cbx1, Nfe2l1, Prr15l, Gm11532, Kpnb1, Pip4k2b, Mir8102, Lasp1, Fbxl20, Stard3, 1700003D09Rik, Mien1, Gm12352, Gm12359, Casc3, Wipf2, Rara, Eif1,
P3h4, Nt5c3b, Odad4, Kat2a, Rab5c, Retreg3, Tubg1, Plekhh3, Wnk4, Dusp3, Cfap97d1, Mpp3, Mpp2, Atxn7l3, Ubtf, Gpatch8, Map3k14, ENSMUSG00000078635, Arhgap27, Rprml, Gosr2, C130046K22Rik, Wnt9b, Tlk2, ENSMUSG00000099681,
LOC115487808, Tanc2, Map3k3, Strada, Ddx42, Ccdc47, Cep95, Ddx5, 1810010H24Rik, Psmd12, Helz, ENSMUSG00000059706, Cacng4, Cep112, Gna13, Gm11696, Amz2, ENSMUSG00000086733, Kcnj2, Sox9, ENSMUSG00000087259, Cog1, Gm11693, Gprc5c, Rab37,
Nat9, Slc38a12, Hid1, Mrpl58, Sumo2, Gga3, Grb2, Tmem94, Caskin2, Llgl2, Smim5, Galk1, H3f3b, Unc13d, Trim47, Fbf1, Foxj1, Sphkos, Snhg16, St6galnac2, Jmjd6, Mettl23, Srsf2, Mfsd11, Sec14l1,
Septin9, Gm11729, Tnrc6c, ENSMUSG00000085434, Cant1, Gm11752, Ccdc40, Tbc1d16, Rnf213, Cep131, Faap100, Alyref, Anapc11, Mafg, Rac3, Slc16a3, Gm12589, Rab10, Dtnb, Dnmt3a, Ubxn2a, Klhl29, Laptm4a, 9530020I12Rik, Smc6,
Gen1, Ddx1, Trib2, ENSMUSG00000097580, E2f6, Atp6v1c2, Hpcal1, Asap2, Ywhaq, Gm4419, Gm19196, Grhl1, Klf11, Mboat2, 2900060N12Rik, Fam110c, Bcap29, Prkar2b, Ccdc71l, F730043M19Rik, Ifrd1, Gm7008, Mir1938, Dock4, Zfp277,
ENSMUSG00000114166, Pnpla8, Gm47096, Prkd1, Strn3, Ap4s1, Hectd1, Gm47431, Arhgap5, Snx6, Psma6, Nfkbia, Slc25a21, Mipol1, Prps1l3, Fbxo33, Fkbp3, Mgat2, Rpl36al, Arf6, ENSMUSG00000052673, Sav1, Nin, Pygl, F730035M05Rik,
Arid4a, 3110056K07Rik, Daam1, Rtn1, Prkch, Gm8075, Sertad4b-ps, Ppp2r5e, Sgpp1, Syne2, 4930426I24Rik, AI463170, Sptb, Gphn, Gm48226, Atp6v1d, Eif2s1, 9230116L04Rik, Arg2, Vti1b, 9430078K24Rik, Zfp36l1, Gm30025, Dcaf5, Susd6,
Gm47941, Map3k9, ENSMUSG00000113303, Pcnx1, Zfyve1, Gm40474, Mideas, Isca2, Npc2, Fcf1, Arel1, Cipc, Sptlc2, Ston2, Galc, Gm47439, Spata7, Ptpn21, Eml5, Foxn3, Calm1, Trip11, ENSMUSG00000093579, Golga5, Btbd7,
Ppp4r4, Glrx5, Papola, Ccdc85c, Cyp46a1, Evl, Yy1, Gm34220, Slc25a29, Ppp2r5c, Gm26912, Tecpr2, Cinp, Exoc3l4, Eif5, Mark3, 2810029C07Rik, Ckb, Zfyve21, Xrcc3, Ppp1r13b, Mir203, Tmem179, Akt1, Cep170b,
Clba1, Cdca4, Btbd6, Brf1, 9230104M06Rik, Sp4, Tasor2, Calml3, Dip2c, Zmynd11, Ero1b, B3galnt2, Ggps1, Arid4b, AW209491, Mplkip, Sugct, Trim27, Zfp322a, Hfe, Carmil1, Gm34639, Sox4, Mboat1, A530084C06Rik,
ENSMUSG00000087276, Gmds, ENSMUSG00000113965, Slc22a23, Gm48626, Cdyl, Fars2, Lyrm4, Gm47734, Rreb1, Ssr1, Dsp, ENSMUSG00000103789, Tfap2a, Smim13, ENSMUSG00000100071, Phactr1, Gfod1, Sirt5, Ranbp9, Mylip, Kif13a, Tpmt, Kdm1b, 4931429P17Rik,
Id4, ENSMUSG00000095214, Ptpdc1, Card19, Ippk, Cenpp, Nol8, Secisbp2, Simc1, Cdhr2, Tspan17, Nsd1, Grk6, Pdlim7, Fam193b, Txndc15, Macroh2a1, Slc25a48, Fbxl21, Hnrnpa0, Gkap1, Kif27, Naa35, Isca1, ENSMUSG00000089875,
Gas1, Mir27b, Mir23b, Mir3074-1, Mir24-1, Habp4, Cdc14b, Ctsl, Uqcrb, Ramacl, Ptdss1, Mterf3, Irx1, Slc12a7, Cast, Ell2, ENSMUSG00000114125, Arrdc3, ENSMUSG00000089827, Tmem161b, A230107N01Rik, Msh3, Dhfr, Mtx3, Cmya5,
Tent2, Homer1, Lhfpl2, Wdr41, Iqgap2, Hmgcr, Fam169a, Ankra2, Utp15, Fcho2, Marveld2, Kdg4, Srek1, Pde4d, Mir1904, Gpbp1, Mier3, Gm15287, Gm15325, Il6st, Plpp1, Parp8, Hmgcs1, Pdhb, Cfap20dc,
4930455B14Rik, Ptprg, ENSMUSG00000084541, Atxn7, Thoc7, Gm47743, Ube2e2, Pofut4, Plau, Dusp13b, Vdac2, Lrmda, Dlg5, Zmiz1, Gm32307, Gm47920, Pde12, ENSMUSG00000096052, Mir7672, Appl1, Cacna1d, Prkcd, Bap1, Phf7, Capn7,
Ercc6, Mapk8, Bmpr1a, Wapl, ENSMUSG00000115007, ENSMUSG00000089901, Atg14, Pip4p1, Gm49342, Pnp, Eddm3b, Gm16617, Gm49256, Tox4, Rab2b, Mmp14, Ajuba, 4931414P19Rik, Homez, Pabpn1, Slc22a17, Thtpa, Dcaf11, ENSMUSG00000053588, Fitm1,
Gm15932, Cryl1, Il17d, Gm49361, Sap18, Mir3077, Fgf9, Cab39l, Setdb2, Cdadc1, Shisa2, Tnfrsf19, ENSMUSG00000115627, Ebpl, Spryd7, ENSMUSG00000115531, Rnaseh2b, Wdfy2, Mir8098, Defb42, Fdft1, Fam167a, Hmbox1, Ints9, Fbxo16,
Dpysl2, Ppp2r2a, Kctd9, Cdca2, Dock5, Chmp7, Rhobtb2, 9930012K11Rik, Pdlim2, Gm49417, Ppp3cc, Polr3d, Mir320, Fhip2b, Xpo7, Fndc3a, Rcbtb2, Slc25a30, Gpalpp1, Nufip1, Ccdc122, Lacc1, Dgkh, Elf1, Olfm4,
Tdrd3, Pibf1, Dis3, Uchl3, Lmo7, ENSMUSG00000053821, Obi1, Gpr180, Ipo5, Farp1, Dock9, Tmtc4, Selenop, Ghr, Fbxo4, Rpl37, Ttc33, ENSMUSG00000087532, Dab2, Lifr, Lmbrd2, Skp2, Dnajc21, 1700047G03Rik, Sub1,
Mtmr12, Golph3, 1810049J17Rik, Basp1, Gm5468, Zfp622, Gm49268, Fbxl7, Otulinl, Ropn1l, Gm49208, Sema5a, Snhg18, Cpq, Vps13b, Cox6c, Pabpc1, Ywhaz, Zfp706, Gm26766, Ubr5, Gm49312, Fzd6, ENSMUSG00000097875, Slc25a32,
Dcaf13, Rims2, Oxr1, ENSMUSG00000097232, Eif3e, Eny2, Nudcd1, Rad21, Sack1a, Ndufb9, Tatdn1, Sqle, ENSMUSG00000097493, Lratd2, Asap1, Phf20l1, Tg, ENSMUSG00000091412, Ndrg1, Zfat, ENSMUSG00000093387, Trappc9, Ago2, Arc, Lynx1,
Top1mt, Zc3h3, Mroh6, Pycr3, Zfp707, ENSMUSG00000116120, Nrbp2, Cyc1, Sharpin, Maf1, Mroh1, Scx, Dgat1, Fbxl6, Slc52a2, Slc39a4, Kifc2, Zftraf1, Gpt, C030006K11Rik, Myh9, Eif3d, Cacng2, ENSMUSG00000092375, Ift27,
Gm49694, Kctd17, Card10, Cdc42ep1, H1f0, Gm49544, Gcat, ENSMUSG00000116287, Pla2g6, Kdelr3, Ddx17, Cbx6, Npcd, Apobec3, ENSMUSG00000116125, Tab1, Tnrc6b, Sgsm3, Mrtfa, 4930483J18Rik, Ep300, ENSMUSG00000080527, ENSMUSG00000103520, Zc3h7b, Xrcc6,
Desi1, Srebf2, Smdt1, Ndufa6, Gm20324, Poldip3, Scube1, Samm50, Rtl6, Prr5, Wnt7b, AU022754, Gm49539, ENSMUSG00000089680, Zbed4, Creld2, Alg12, Hdac10, Dennd6b, Sco2, Cpne8, Gxylt1, Zcrb1, Pphln1, Prickle1,
Ano6, ENSMUSG00000097643, Scaf11, Pced1b, Amigo2, Slc48a1, Kansl2, Arf3, Gm49437, ENSMUSG00000116506, Rhebl1, Tuba1b, Prpf40b, Fmnl3, Nckap5l, Cers5, Dip2b, Atf1, Gm5475, Slc11a2, Letmd1, ENSMUSG00000097827, Pou6f1, Gm49492, Dazap2,
ENSMUSG00000097093, Slc4a8, Krt80, Mir1941, Krt7, Gm671, Krt18, Eif4b, Cbx5, Zfp597, Naa60, Gm20695, Pam16, Dnaja3, Hmox2, Cdip1, Ubald1, Glyr1, Ubn1, Eef2kmt, Pmm2, Tmem186, Hapstr1, Litaf, Rsl1d1,
2610020C07Rik, Gspt1, Mir1945, A930007A09Rik, Pdxdc1, Myh11, Prkdc, Mcm4, Cebpd, Pkp2, Fgd4, 2610318N02Rik, Mir301b, Ccdc116, Ydjc, Hic2, Gm49573, Snap29, Pi4ka, Crkl, Ccdc74a, Med15, Abcc5, Ap2m1, Eif4g1,
Clcn2, Polr2h, Ephb3, Magef1, Vps8, Tra2b, Dnajb11, Tbccd1, Fetub, St6gal1, A230028O05Rik, Mb21d2, Gm49636, Atp13a3, Fam43a, Xxylt1, Gm15743, Pigz, Gm49731, Senp5, Pak2, Pigx, Cep19, 1700007L15Rik, Itgb5,
Hacd2, ENSMUSG00000116840, Slc49a4, Hspbap1, Ildr1, Iqcb1, Lrrc58, Tmem39a, B4galt4, Naa50, Spice1, Rmp64, Slc35a5, Atg3, Abhd10, Tfg, Tomm70a, ENSMUSG00000097896, Arl13b, 4930453N24Rik, Zfp654, Cggbp1, Gbe1, Hspa13, Nrip1,
Usp25, Cxadr, ENSMUSG00000098604, Tiam1, Mis18a, Eva1c, Synj1, Paxbp1, 4931406G06Rik, Ifnar2, Tmem50b, Dop1b, Chaf1b, Hlcs, Zbtb21, Scaf8, Tfb1m, 1700102H20Rik, Gm41517, Arid1b, ENSMUSG00000101133, Zdhhc14, Serac1, Gtf2h5, Qki,
Prkn, Pacrg, Map3k4, 4732491K20Rik, Mrpl18, Tcp1, Sod2, Tcte2, Gm49936, Dact2, Gm34510, Wdr27, 1600012H06Rik, Psmb1, Pdcd2, Ppp2r1a, Gm49761, 6330415G19Rik, Tnfrsf12a, Srrm2, Pdpk1, Atp6v0c, Dnase1l2, Pkd1, Tsc2,
Nthl1, Nherf2, Rps2, Snora64, Snora78, ENSMUSG00000090101, Msrb1, Spsb3, Mapk8ip3, Ift140, Cramp1, Tmem204, Cacna1h, Cerox1, Stub1, Nhlrc4, Prr35, Axin1, Rgs11, Fam234a, Phf1, Cuta, Uqcc2, Gm26724, Lemd2,
BC004004, Tbc1d22b, Tmem217, Tmem217b, Gm28052, Cmtr1, Gm50017, Btbd9, Gm50240, Wdr4, Gm50103, Sik1, Pdxk-ps, ENSMUSG00000097305, Notch3, Tnfrsf21, Pla2g7, Slc25a27, ENSMUSG00000073394, Slc35b2, Hsp90ab1, Slc29a1, 1600014C23Rik, F630040K05Rik, Vegfa,
Mrps18a, Abcc10, Zfp318, Ptk7, Mea1, Klhdc3, Cnpy3, Tbcc, AI661453, Taf8, Tomm6, Tfeb, Dazl, Tnfaip8l1, Mir7b, A230051N06Rik, Kdm4b, Safb2, Safb, Catsperd, Lonp1, Ranbp3, Ndufa11, Vmac, Nrtn,
Dus3l, Crb3, Slc25a23, Efna5, Fbxl17, Fer, A930002H24Rik, Ralbp1, Gm49871, ENSMUSG00000117335, Twsg1, Ndufv2, Zbtb14, ENSMUSG00000097282, Myl12b, Lpin2, Spdya, Alk, Yipf4, Cebpzos, Cebpz, Ndufaf7, Cdc42ep3, Gm17315, Sos1,
Map4k3, ENSMUSG00000054957, Kcng3, Mta3, Gm19696, Zfp36l2, Ppm1b, 1110020A21Rik, Rhoq, Pigf, Cript, Mcfd2, Ttc7, 4833418N02Rik, Msh6, Fbxo11, Crem, Gm6225, Cul2, Map3k8, 4833419F23Rik, Gm50096, Svil, Kif5b, ENSMUSG00000117519,
Mpp7, Gm18763, Wac, ENSMUSG00000117505, Thoc1, Ss18, Taf4b, Trappc8, Rnf125, Klhl14, 4930426D05Rik, Galnt1, Tpgs2, AW554918, ENSMUSG00000114511, Pik3c3, Sap130, Ammecr1l, ENSMUSG00000097363, Bin1, ENSMUSG00000097413, Epb41l4aos, Gm23639, Epb41l4a, Brd8,
Kif20a, Kdm3b, Ctnna1, Sil1, Gm50149, Pura, Ankhd1, Zmat2, Diaph1, Ndfip1, Rbm27, Gm4013, Dcp2, Trim36, ENSMUSG00000103616, Ap3s1, Atg12, Dmxl1, Snx2, Zfp608, Gm4221, Phax, Aldh7a1, Lmnb1, Marchf3,
C330018D20Rik, Slc27a6, Isoc1, Rbm22, Synpo, Slc26a2, Ppargc1b, Arhgef37, Csnk1a1, Grpel2, 1500015A07Rik, Adrb2, Gm9949, Txnl1, Fech, Atp8b1, Nedd4l, ENSMUSG00000114210, Malt1, Zfp532, ENSMUSG00000117992, Sec11c, Lman1, Chmp1b, Gm50169,
Mppe1, Afg3l2, Spire1, Mbd2, Elac1, Acaa2, ENSMUSG00000088689, Gm23119, Rpl17, Gm23301, Snord58b, Smad2, Epg5, Zfp236, Gm10524, Zfp516, ENSMUSG00000118060, Cpt1a, ENSMUSG00000117739, Kmt5b, Tcirg1, Ssh3, Ankrd13d, Grk2, Pcx,
Top6bl, Rbm14, Gm21992, Dpp3, Peli3, Tmem151a, Yif1a, Cnih2, Rab1b, Klc2, ENSMUSG00000117710, Pacs1, Sf3b2, Gm50203, Drap1, AI837181, Fibp, Mus81, ENSMUSG00000117966, Kat5, Rela, Fam89b, Ltbp3, Malat1, Gm37376,
ENSMUSG00000043488, Neat1, ENSMUSG00000098986, Capn1, Tm7sf2, Snx15, Atg2a, Ehd1, Gm14963, Map4k2, Sf1, ENSMUSG00000079467, Rasgrp2, Gm14965, Kcnk4, Gpr137, Bad, Stip1, Gm54798, Otub1, Mir6991, Slc3a2, Gm25855, Gm25894, ENSMUSG00000108414,
Bscl2, Eml3, Rom1, Mta2, Rab3il1, Fads3, Fads1, Dagla, Vwce, Vps37c, A430093F15Rik, Tmem132a, Osbp, Tle4, Gm50348, Cep78, C130060C02Rik, Vps13a, ENSMUSG00000046388, Gcnt1, Ostf1, Nmrk1, Carnmt1, Gm41821, Fxn,
Pip5k1b, Smarca2, Vldlr, Rfx3, D930032P07Rik, Slc1a1, Cdc37l1, Rcl1, Jak2, Ric1, A930007I19Rik, Sgms1os1, Minpp1, Gm54639, Rnls, Pank1, Marchf5, Cpeb3, Exoc6, ENSMUSG00000069554, Fra10ac1, Tbc1d12, Hells, Arhgap19, Mms19,
Ubtd1, Ankrd2, Avpi1, Marveld1, Zfyve27, ENSMUSG00000118354, Hps1, Gm16244, Cutc, Cox15, Pax2, Lzts2, Sfxn3, Kazald1, Oga, Armh3, 4930505N22Rik, Ldb1, Fbxl15, Slc68a1, Wbp1l, Cnnm2, Taf5, Stn1, Sfr1,
Gsto2, Mxi1, Smndc1, ENSMUSG00000117768, Rbm20, Pdcd4, Adra2a, Casp7, Gm32492, Ccdc186, Vwa2, Ablim1, Atrnl1, Pdzd8, Prlhr, Cacul1, ENSMUSG00000092655, Nanos1, Eif3a, Dennd10, Prdx3, Fam171a1, Optn, Sec61a2, ENSMUSG00000085818,
ENSMUSG00000025783, Prkcq, Fbh1, Rsu1, Gm13270, Hacd1, Arl5b, Nsun6, Plxdc2, ENSMUSG00000086340, Commd3, Bmi1, Otud1, Arhgap21, Gm13375, Yme1l1, Mastl, Spopl, Pax8, Nsmf, ENSMUSG00000092845, Nrarp, Tprn, Lrrc26, Npdc1,
Phpt1, Tmem141, Fcna, Ubac1, Qsox2, Pmpca, Entr1, Inpp5e, Egfl7, Agpat2, Slc2a6, Brd3, Gm25541, Gm13421, Ttf1, Rapgef1, Lrrc8a, ENSMUSG00000100747, Crat, Gm32316, Mir3089, BC005624, Gpr107, D330023K18Rik, Ass1,
Fubp3, Nup214, Uck1, Ciz1, Cdk9, Mir2861, Mir3960, Tor2a, Stxbp1, Garnl3, Mapkap1, Phf19, Rab14, Dab2ip, Ttll11, Mrrf, Rbm18, ENSMUSG00000087187, Strbp, Dennd1a, Nr6a1, Acvr2a, Rbm43, Arl5a, A430018G15Rik,
Prpf40a, Arl6ip6, Rprm, Kcnj3, Nr4a2, Marchf7, Tank, Psmd14, Fign, Grb14, Galnt3, Gm28638, Stk39, Ssb, Ubr3, Erich2, Erich2os, Gorasp2, Gm26558, Tlk1, Map3k20, Sp3os, Atp5mc3, Lnpk, ENSMUSG00000087205,
Hoxd9, Gm28793, Hoxd8, Gm13652, ENSMUSG00000100303, Hnrnpa3, Gm24574, Rbm45, Plekha3, Sestd1, Itprid2, Dnajc10, Nckap1, Itgav, Fnbp4, Mtch2, Kbtbd4, Ndufs3, Nr1h3, Acp2, ENSMUSG00000086206, Dgkz, Phf21a, Slc35c1, Prdm11,
Mir7001, Ext2, Gm13793, Ldlrad3, Hipk3, Qser1, Eif3m, ENSMUSG00000098946, ENSMUSG00000099243, Rcn1, Arl14ep, Kif18a, Emc7, Arhgap11a, Spred1, Gm28183, Gpr176, Eif2ak4, Srp14, Plcb2, Inafm2, Ccdc9b, Bahd1, Rpusd2, Dnajc17,
Zfyve19, Ehd4, Vps39, AV039307, Ttbk2, ENSMUSG00000081219, Sema6d, Myef2, Shc4, Eid1, Secisbp2l, Dtwd1, Fam227b, Gabpb1, ENSMUSG00000098024, Trpm7, Stard7, ENSMUSG00000103957, Mtln, Mertk, Zc3h8, Slc20a1, Gm56350, Idh3b, Ptpra,
Lzts3, Slc4a11, Adissp, ENSMUSG00000087405, Pank2, Plcb1, Gm36967, Btbd3, Bfsp1, Rrbp1, Snx5, Mgme1, Nsfl1c, Fam110a, Slc52a3, Pdrg1, Pofut1, Plagl2, Asxl1, 2500004C02Rik, Nol4l, ENSMUSG00000079001, Dnmt3b, ENSMUSG00000079000, Mapre1,
Actl10, Pxmp4, Zfp341, ENSMUSG00000097602, Raly, ENSMUSG00000109877, Map1lc3a, Trp53inp2, Mmp24os1, Cpne1, Rbm12, Gm28036, Dlgap4, Ndrg3, Dsn1, Rbl1, Rpn2, Mroh8, Blcap, Tgm2, Dhx35, Mafb, Chd6, Gm45447, Srsf6,
Sgk2, Fitm2, ENSMUSG00000053353, Serinc3, 0610039K10Rik, Ywhab, Sys1, Dnttip1, Wfdc3, Zswim1, Pcif1, Zfp335os, Zfp335, Ncoa5, ENSMUSG00000085274, Ncoa3, Gm11464, ENSMUSG00000085618, Arfgef2, B4galt5, Rnf114, Spata2, Ube2v1, Gm20431, Peds1,
Cebpb, Gm14321, Pard6b, Mocs3, Dpm1, ENSMUSG00000093752, Zfp64, Zfp217, Mims2, Rbm38, Stx16, Taf4, 4921531C22Rik, Psma7, Ss18l1, Hrh3, Adrm1, Rps21, Mir3091, Cables2, Dido1, Arfgap1, Helz2, Zbtb46, Dnajc5,
Samd10, Snx16, Ca2, Mtfr1, Gm43672, Tbl1xr1, ENSMUSG00000103293, Fndc3b, ENSMUSG00000065361, ENSMUSG00000102505, Sec62, ENSMUSG00000097786, Skil, Mfn1, Ndufb5, Mrpl47, Fxr1, Gm43077, Mir7009, Anxa5, 1810062G17Rik, Spry1, Gm42922, Intu, Hspa4l,
Abhd18, 6430590A07Rik, Larp1b, Pgrmc2, Jade1, D3Ertd751e, Sclt1, Noct, 4930577N17Rik, Setd7, ENSMUSG00000103284, Gm30074, Foxo1, Cog6, Nhlrc3, Proser1, Spart, Nbea, Tm4sf1, Rnf13, Med12l, Gm43570, Mbnl1, Plch1, Miso1,
Gmps, Tiparp, Lxn, Fnip2, 4930589L23Rik, Pdgfc, Plrg1, Tmem131l, Fbxw7, Glt28d2, Gm37240, ENSMUSG00000106508, Rps3a1, Gm37933, Lrba, Pear1, Mettl25b, Isg20l2, Crabp2, 1700113A16Rik, Pmf1, Sema4a, Lmna, Mex3a, Ubqln4,
Lamtor2, Khdc4, Gm43714, Ash1l, Dap3, Hcn3, Clk2, Mtx1, Ube2q1, 4632404H12Rik, Atp8b2, ENSMUSG00000105350, S100a13, S100a1, S100a16, S100a8, S100a11, S100a10, Rorc, Cgn, Zfp687, ENSMUSG00000085956, Vps72, Lysmd1, Scnm1,
Sema6c, Cdc42se1, Mllt11, Cers2, ENSMUSG00000093424, Prpf3, Gm26594, Mrps21, C920021L13Rik, Txnip, Rnf115, Polr3c, Bcl9, Pde4dip, Igsf3, Dennd2c, Trim33, Lrig2, ENSMUSG00000105659, Ppm1j, Rhoc, St7l, Capza1, Dram2, Cept1,
Lamtor5, Rbm15, Strip1, ENSMUSG00000078604, Ahcyl1, Gstm7, Gm12524, Sort1, Wdr47, Prpf38b, Prmt6, ENSMUSG00000105509, Rnpc3, Slc72a1, Agl, Snx7, Ptbp2, Tlcd4, Alg14, Cnn3, Gm42928, Gm42929, Slc44a3, A530020G20Rik, Abcd3,
Gm42544, Abca4, Gclm, ENSMUSG00000057359, Mir760, ENSMUSG00000105057, Bcar3, Usp53, Gm17225, Camk2d, Fam241a, Egf, Ostc, Gm43349, Cyp2u1, ENSMUSG00000097761, Papss1, Npnt, Slc39a8, Metap1, Unc5c, ENSMUSG00000089737, Bmpr1b, Pdlim5, Kyat3,
Lmo4, Hs2st1, Selenof, Odf2l, Bcl10, ENSMUSG00000048652, Gipc2, ENSMUSG00000097293, Miga1, Usp33, Acadm, Ubxn2b, Asph, ENSMUSG00000092724, Cfap418, ENSMUSG00000106355, Ndufaf6, Ints8, Virma, Pdp1, 1700123M08Rik, Triqk, Pip4p2, Bach2, Slc35a1,
Smim8, ENSMUSG00000082367, Zfp292, Tzmp1, Topors, Ndufb6, Bag1, Chmp5, Ube2r2, Dnai1, Rpp25l, Vcp, Unc13b, Rusc2, Hint2, Fam221b, Tmem8b, Ccin, Clta, Rnf38, Grhpr, Exosc3, Dcaf10, Slc25a51, Ncbp1,
Tstd2, Gm22247, Coro2a, Tbc1d2, Anks6, Galnt12, Stx17, Plppr1, Lexis1, Tmem38b, Rad23b, Klf4, ENSMUSG00000085654, Pakap, Lpar1, Ecpas, Gng10, Ugcg, Susd1, Snx30, Wdr31, Bspry, Tnc, Megf9, Tle1,
C630043F03Rik, Rasef, ENSMUSG00000085034, Kdm4c, ENSMUSG00000085482, Snapc3, Ccdc171, Acer2, Klhl9, Gm26566, Mtap, Tusc1, Plaa, Mysm1, ENSMUSG00000086251, Usp1, Atg4c, Cachd1, E130102H24Rik, Dnajc6, Leprot, Oma1, Prkaa2, Cyb5rl, Mrpl37,
Tmem59, Tceanc2, Cc2d1b, Gm12743, Eps15, Ttc39aos1, 9630013D21Rik, Cdkn2c, Foxd2, Foxd2os, Efcab14, Atpaf1, Faah, Lrrc41, Uqcrh, ENSMUSG00000028700, Tspan1, Ipp, Gpbp1l1, Hpdl, Zswim5, Hectd3, Dynlt4, Btbd19, Rps8,
Gm26330, Snord55, Hyi, 2610528J11Rik, Tmem125, Foxj3, Hivep3, Ctps1, Cited4, Exo5, Zfp69, Trit1, Heyl, Gnl2, Meaf6, Gm12932, Oscp1, Mnmip1, Adprs, Ago3, Ago1, AU040320, Ncdn, Gjb3, Txlna,
Zcchc17, Snrnp40, Ptpru, Srsf4, Tmem200b, Gm50475, Gmeb1, Trnau1ap, Atp5if1, Gm12999, Ppp1r8, Fam76a, Ahdc1, Gpr3, Kdf1, Rps6ka1, Hmgn2, Zfp593, Pdik1l, Pafah2, Mtfr1l, Man1c1, Maco1, Tmem50a, Rcan3,
Srsf10, Pithd1, Eloa, Tcea3, Zfp46, ENSMUSG00000066178, Luzp1, Hspg2, Usp48, Rap1gap, Rap1gapos, Alpl, Hp1bp3, Kif17, Camk2n1, Otud3, Tmco4, Capzb, Akr7a5, Slc66a1, Ubr4, Iffo2, Gm13027, Arhgef10l, Gm13074,
ENSMUSG00000048406, Plekhm2, Efhd2, Gm29367, Fhad1, Tmem51, Tmem51os1, Kazn, Dhrs3, Camta1, Phf13, Zbtb48, Nol9, Tas1r1, Acot7, Gpr153, Icmt, A430005L14Rik, Smim1, Prxl2b, Gm20421, Rer1, Morn1, Ski, Faap20,
Tmem52, Gnb1, Mib2, Tmem240, 1500002C15Rik, Atad3a, Atad3aos, Mrpl20, Ints11, Cptp, Sdf4, B3galt6, Plekhn1, Gatad1, Cldn12, Dbf4, Slc25a40, Tmem243, Dmtf1, Pclo, Sema3c, Gnai1, Phtf2, Tmem60, Pmpcb,
ENSMUSG00000105766, Reln, Gm43566, Cdk5, Slc4a2, Fastk, Tmub1, ENSMUSG00000105858, Abcf2, 2900005J15Rik, Galnt11, ENSMUSG00000054116, Actr3b, Rbm33, Dnajb6, ENSMUSG00000053121, Hadha, Hadhb, Cib4, Tmem214, Mpv17, ENSMUSG00000101678, Gtf3c2, Zfp513, Ppm1g,
Nrbp1, Gm9970, Gpn1, ENSMUSG00000107142, AI839979, Gm43809, Rbks, Babam2, ENSMUSG00000107211, Yes1, ENSMUSG00000107277, Prr14l, Ctbp1, Nsd2, Zfyve28, Cfap99, Fam193a, Slc75a1, Hgfac, Adra2c, Sh3tc1, Grpel1, 2210406O10Rik, Tada2b, Bod1l,
Gm7854, Prom1, Gm42966, Qdpr, Adgra3, Gm42460, Ccdc149, Smim20, Pcdh7, Pgm2, Tbc1d1, Gm43721, Fam114a1, Mir574, Rfc1, Smim14, Gm43552, ENSMUSG00000107195, Ube2k, Pds5a, N4bp2, ENSMUSG00000106978, Limch1, Atp8a1, Gm5108,
Cwh43, Dcun1d4, Fip1l1, Pdgfra, Srd5a3, Aasdh, Hopx, ENSMUSG00000087541, Rest, Uba6, Ythdc1, Utp3, Grsf1, Ankrd17, Gm9958, Rassf6, Mthfd2l, Uso1, Naaa, Sdad1, Art3, Nup54, Fam47e, Sowahb, Septin11,
Gm43173, Anxa3, Gm42602, Gm42601, Gm9484, Paqr3, ENSMUSG00000045238, Vamp9, Enoph1, Hnrnpdl, Sec31a, 5430416N02Rik, ENSMUSG00000098711, ENSMUSG00000098793, Gm42690, Gpat3, Cds1, Wdfy3, ENSMUSG00000106492, Nudt9, Gm43545, Lrrc8c, Zfp326, Zfp644, Gm28039,
Pigg, Gm43081, Atp5me, ENSMUSG00000118523, Pcgf3, Gtpbp6, Golga3, ENSMUSG00000086247, Pole, Pxmp2, Fbrsl1, Galnt9, Ulk1, Tpst2, Ficd, Iscu, Coro1c, Foxn4, Mmab, Mvk, 2210016L21Rik, Acads, Mlec, Dynll1, ENSMUSG00000086368,
Srsf9, Cox6a1, ENSMUSG00000107288, C330018A13Rik, Hspb8, Taok3, Pebp1, Fbxo21, ENSMUSG00000088085, Tbx3, Plbd2, Drc10, Tpcn1, Rasal1, Naa25, Tmem116, Erp29, Mapkapk5, Adam1a, Gm42878, Sh2b3, Pheta1, ENSMUSG00000104719, Tctn1, Vps29,
Rad9b, Ift81, P2rx4, Gm43684, Anapc5, Kdm2b, Orai1, ENSMUSG00000106555, Tmem120b, AI480526, 4932422M17Rik, Gm42651, Clip1, Ccdc62, Arl6ip4, Pitpnm2os2, Mphosph9, Mtrfr, Kmt5a, Rilpl2, Ccdc92, Zfp664, Ncor2, Ubc, Gm10382,
Bri3bp, Slc15a4, Gm43474, Mmp17, Nipsnap2, Psph, Cct6a, Tpst1, Tmem248, Gm6598, Gm42884, Clip2, Cldn3, Wbscr25, Bud23, Dnajc30, Tbl2, Rhbdd2, Por, Tmem120a, Prkrip1, Sh2b2, Cux1, Fis1, Mir8116,
Epo, Mospd3, ENSMUSG00000029720, Fbxo24, Lrch4, Irs3, Spacdr, Zscan21, Ap4m1, Mcm7, Mblac1, Dnaaf5, ENSMUSG00000086873, Gpr146, Ints1, Mafk, Tmem184a, Mrm2, Nudt1, Brat1, Wipi2, Tnrc18, Zfp316, Ints15, Gm42501,
Usp42, Bri3, Baiap2l1, Dmrt1i, Ptcd1, Cpsf4, Rpl21, Ubl3, Uspl1, Mm2pr, Hsph1, Fry, N4bp2l2, Gm42642, Casd1, Ppp1r9a, Sem1, C1galt1, Mios, Rpa3, Umad1, Gm45062, Glcci1, Ica1, Nxph1,
Samtor, Tes, Gm15473, Ndufa5, Asb15, ENSMUSG00000043340, Gm42547, Arf5, Snd1, Prrt4, Tspan33, Ahcyl2, Nrf1, Cep41, Lrguk, Slc35b4, Agbl3, Cyren, Cnot4, Creb3l2, Trim24, D630045J12Rik, Dennd2a, Braf, Mrps33,
Dennd11, Gstk1, Epha1, Cul1, ENSMUSG00000052241, Zfp398, Zfp282, Zfp212, Zfp783, Zfp746, Krabd3, Gm16630, ENSMUSG00000093085, Zfp467, Repin1, Gm44965, Zfp775, Malsu1, Pals2, Cycs, 5430402O13Rik, Cbx3, Hoxa10, Creb5, Chn2,
Prr15, Scrn1, Gars1, Fkbp9, Krcc1, Mir8112, Rnf103, ENSMUSG00000108371, Tmem150a, Tgoln1, Kcmf1, Pcgf1, ENSMUSG00000079511, Ccdc142, Mogs, Mob1a, Bola3, Cct7, Pradc1, Alms1, Tgfa, Timcc, Pcyox1, Gmcl1, Gm44036,
Anxa4, Gfpt1, Aplf, E230015B07Rik, Hmces, Gm26636, ENSMUSG00000108227, ENSMUSG00000108010, Eefsec, ENSMUSG00000107561, Ruvbl1, Mgll, ENSMUSG00000097730, Zxdc, Nup210, Hdac11, Gm14573, Nr2c2, Adamts9, ENSMUSG00000045095, Lrig1, Arl6ip5, Frmd4b, Foxp1, Rybp,
Ppp4r2, ENSMUSG00000108076, Setmar, Arl8b, Lmcd1, Ogg1, Gm15492, Tada3, Arpc4, Vhl, Irak2, Vgll4, Raf1, ENSMUSG00000107994, Plxnd1, ENSMUSG00000092625, Zfand4, Gm44103, Rassf4, Fxyd4, Rasgef1a, Fbxl14, B4galnt3, Foxj2, Gm26826,
Pex5, Gm15884, Gm45234, Spsb2, Cdca3, Usp5, Ptms, Mlf2, Cops7a, Chd4, Mir7045, Tapbpl, Plekhg6, Rad51ap1, Ferry3, Parp11, Cracr2a, Tspan9, ENSMUSG00000056771, Tead4, Fkbp4, Cdkn1b, Dera, Cmas, Etnk1,
Gm43909, Sinhcaf, ENSMUSG00000085355, Tmc4, Leng9, Cdc42ep5, Tnnt1, Ppp6r1, Gm44878, U2af2, Gm45133, Zfp667, Trim28, Ube2m, Kptn, Ccdc9, Bbc3, Ap2s1, Slc1a5, Strn4, Fkrp, Ppp5c, Hif3a, ENSMUSG00000108807, Irf2bp1,
Six5, Meiosin, Fbxo46, Opa3, Ercc1, Clptm1, Bcam, Gm26600, Bcl3, Zfp235, Phldb3, Arhgef1, Rabac1, ENSMUSG00000108523, Gsk3a, Cic, Egln2, Mia, Gm21983, Ltbp4, Sertad1, Akt2, Eid2, Rps16, ENSMUSG00000077711
